Organism: Rattus norvegicus
Source: Alliance of Genome Resources disease annotations
Evidence codes: IEA electronic annotation

Associated genes (2):
- Tnf (tumor necrosis factor): implicated via orthology, IEA based on TNF (Hsa)
- Lta (lymphotoxin alpha): implicated via orthology, IEA based on LTA (Hsa)

Disease: pustulosis of palm and sole
Identifier: DOID:4398
Synonyms: acropustulosis; palmoplantar pustulosis; pustular psoriasis of the palms and/or soles
Parent terms: is a dermatitis; is a psoriasis
